Organism: Homo sapiens
Source: Harmonizome dataset GeneSigDB Published Gene Signatures
Set type: PubMedID
Association: gene-PubMedID associations by PubMedID of publication reporting gene signature
Measurement: association by data aggregation

Genes (243):
ACTA2 ACTG2 ADAMTS5 AK5 ALG13 AMY1C ANKRD18A ANPEP ANXA1 APOD ARMCX4 ASPN ATF3 ATP10D ATP1A2 BBOX1 BCOR BHLHE41 CAV2 CCL28 CD44 CD59 CDC14B CDH3 CENPF
CFAP70 CFD CFI CHI3L1 CHIC2 CHL1 CKS2 CLDN11 CLDN8 CLHC1 CMTM8 CMYA5 CNN1 CNTNAP3B COL10A1 COL11A1 COL17A1 COL1A1 COL1A2 COL3A1 COL4A1 COL5A2 CP CRYAB CTSV
CX3CL1 CYB5R2 CYP4X1 DCLK1 DDX60 DEPP1 DLG5 DNAAF9 DNAJC21 DRC11 DSC3 DSG3 DST DTL DUSP1 ECRG4 EDEM3 EDN3 EGFR EGR1 EHF EIF2AK1 ELF3 ELF5 ENOSF1
ENTREP1 EPB41L3 ERRFI1 FAM110C FBN1 FBXO32 FHOD3 FN1 FOS FOSB FOXP1 FSIP1 FZD7 GABARAPL3 GABRE GABRP GATM GDPD1 GPC3 GPM6B GRAMD2B HMGCS2 HOTAIRM1 HOXA3 ID4
IGHA1 ITGB4 ITGB8 ITPR2 JCHAIN JUP KBTBD6 KCNC4 KIAA1217 KIF27 KIT KLK7 KPNA4 KRT14 KRT15 KRT16 KRT23 KRT5 KRT6B KRT7 LAMA3 LAMB3 LAMC2 LIN37 LRRC15
LRRK1 LTF LUM MAFF MAMDC2 MAOB MAP2 MAP3K1 MBTPS2 MET MGP MGST1 MID1 MIR101-1 MIR205 MMP7 MRPL3 MRPS25 MUCL1 MYBPC1 MYH11 MYLK NCOA7 NDRG2 NFIB
OPRPN OXTR PALMD PAPLN PDLIM3 PDZK1 PDZK1IP1 PER1 PI15 PIGR PKP4 PLEKHH2 PLEKHS1 PNP POSTN PSME4 PTN PTPN21 PTX3 RAB27A RAPGEF2 RARRES1 RASA1 RBPMS RCAN1
RET RHOQ RND3 RNFT1 RRAD RRP15 SAA1 SAMD5 SBSPON SCGB1D2 SCGB2A2 SCN4B SEC14L1 SERPINA1 SF1 SFRP1 SFRP2 SGO2 SHISA2 SLC18B1 SLC25A37 SOCS5 SOD2 SORBS2 SOX9
SPIN3 SPRED1 ST3GAL6 STEAP3 SULF1 SYNM SYNPO2 TAC1 TAGLN TCIM TF TFAP2B TFPI2 TGFA TIA1 TLR7 TM4SF1 TNC TNFRSF10B TOP2A TRAPPC11 TRIM2 TRIM29 TRIP6 TSHZ2
TTC6 TUBB2B TVP23C TXNDC9 UBE2D1 ULK4 UNC5B USP31 VCAN VTCN1 YBX3 ZDHHC3 ZNF204P ZNF462 ZNF542P ZNF571 ZNF667 ZNF83

Gene set: 17389037-Tab2
Study: PMID:17389037
Link: http://genesigdb.org/genesigdb/signaturedetail.jsp?signatureId=17389037-Tab2
